# SVIL

Organism: Homo sapiens
Source: miEAA, miRTarBase mature

microRNAs (4):
- hsa-let-7e-5p
- hsa-miR-335-5p
- hsa-miR-615-3p
- hsa-miR-18a-3p
